D-Galactose (HMDB00143)
Homo sapiens, Enrichr library HMDB Metabolites

Set type: enzymes and proteins linked to a metabolite
Resource: http://www.hmdb.ca/downloads

Genes (11):
GLB1 AKR1B1 GALC LCT MGAM GALNS GALK1 GANC GLA COLEC12 GAA
